negative regulation of nuclear division
Homo sapiens, Harmonizome dataset GO Biological Process Annotations 2023

Any process that stops, prevents, or reduces the frequency, rate or extent of nuclear division, the partitioning of the nucleus and its genetic information. (Gene Ontology, GO_0051784)

Link: http://amigo.geneontology.org/amigo/term/GO_0051784
Set type: biological process
Association: gene-biological process associations from curated gene annotations
Measurement: association by literature curation

Genes (11):
- AURKAIP1 (aurora kinase A interacting protein 1)
- BMP4 (bone morphogenetic protein 4)
- BMP7 (bone morphogenetic protein 7)
- CHEK1 (checkpoint kinase 1)
- DMRT1 (doublesex and mab-3 related transcription factor 1)
- FBXO43 (F-box protein 43)
- FBXO5 (F-box protein 5)
- NANOS2 (nanos C2HC-type zinc finger 2)
- NME6 (NME/NM23 nucleoside diphosphate kinase 6)
- TOM1L1 (target of myb1 like 1 membrane trafficking protein)
- TOM1L2 (target of myb1 like 2 membrane trafficking protein)
